Organism: Homo sapiens
Source: Human Phenotype Ontology gene annotations

Genes with this phenotype in their diseases (3):
- EBP (EBP cholestenol delta-isomerase): X-linked chondrodysplasia punctata 2 (OMIM:302960)
- LBR (lamin B receptor): Greenberg dysplasia (OMIM:215140)
- ARSL (arylsulfatase L): Brachytelephalangic chondrodysplasia punctata (ORPHA:79345, frequent)

Phenotype: Punctate vertebral calcifications
The presence of punctiform calcification of the bone of the vertebral bodies.
Identifier: HP:0008420
Parent terms: is a Abnormal vertebral morphology
